Organism: Caenorhabditis elegans
Source: Alliance of Genome Resources disease annotations
Evidence codes: IEA electronic annotation

Associated genes (1):
- scc-3 (Cohesin subunit scc-3): implicated via orthology, IEA based on STAG3 (Hsa)

Disease: primary ovarian insufficiency 8
A primary ovarian insufficiency that has material basis in homozygous mutation in the STAG3 gene on chromosome 7q22.
Identifier: DOID:0080865
Synonyms: POF8; premature ovarian failure 8; primary ovarian failure 8
Parent terms: is a autosomal recessive disease; is a primary ovarian insufficiency
